H3K79me2 MEL cell line mm9
Mus musculus, Enrichr library ENCODE Histone Modifications 2015

Set type: genes marked by a histone modification in a cell type, from ChIP-seq
Resource: http://genome.ucsc.edu/ENCODE/downloads.html

Genes (2000):
Tmco4, Ibtk, Cyb561d2, Gpatch2l, Arl5a, Polr1a, Pfdn2, Hectd1, Slc7a11, Odf2l, Trmo, Snord45b, Ubxn1, Scaf8, Myl12b, Slc25a40, Ik, Troap, Impact, 2900005J15Rik, Rps15a, Saysd1, Trip12, Ripk1, Trp53cor1,
Snora28, Glmn, Zbtb26, Usf2, Naf1, Irgq, Fbxo22, Ddias, Nfkbiz, Mir451a, Rif1, Wdsub1, Wdhd1, Zfp652, Zfp760, Grin2d, Tdg, Snord69, Man2c1, Cep83, Samsn1, Tmbim1, Dmxl2, Zfp229, Pcnt,
Vaultrc5, Foxd2, Prkce, Plpp5, Cpsf2, Slc40a1, Pogk, Creb1, Pmm2, Slc25a24, Thumpd1, Terf2ip, Lrr1, Rps6, Nudt2, Zfp266, Tsnax, Ubl4a, Stk36, U05342, Timm23, AW549877, Wipf1, Dennd10, Cln6,
Sun2, 4930507D05Rik, Cbx5, Cip2a, Entpd5, Supt20, FUT10, B230208H11Rik, Pop7, Smim11, Ppt2, Polr2k, Cahm, Hspbap1, Fbxl20, Cox7a2, Oscp1, Slfn8, Il10rb, Rcc2, Bcl2l12, Serhl, Tmem140, Tbrg3, Tomm6os,
E2f5, Dtx3, Ppp1r1b, Wdfy1, Fchsd1, P2rx1, Drosha, Rnf11, Secisbp2, Calm2, Gpc4, Pola2, Tigd2, Mbnl1, Srp54c, Polr3gl, Dnajc17, Sirt3, Kdm4d, Pxylp1, Psen1, 1110059E24Rik, Exo5, AI597479, Mir3058,
Rpain, Tapbpl, Dtd2, Flii, Ears2, Nkrf, Unc5cl, Tdg-ps2, Epc1, Klhdc8b, 5031439G07Rik, Mnd1, Phf6, Spta1, 4933439C10Rik, Dnaja2, Aptx, Tyw5, Nme4, Atxn2l, Mir695, Ankrd16, Ccdc126, Endov, Atp7a,
Gm10433, Zc3h12c, Taf4, Bms1, C1galt1c1, Cep250, Trim3, Tmem208, Vps53, Mrpl53, Zfp189, Ptar1, Mov10, Nsmce1, Lamtor2, 1700113A16Rik, Pole3, Ankmy2, Rpp21, Igf2r, Comt, Atrip, Gtf2a1, 5730455P16Rik, Ptrh2,
Pigg, Ezh2, Atp2b4, Pot1a, Map4k2, Lins1, Itgb1, Bcas3, Cenpv, Krit1, Fam89a, Ddx6, Ncstn, Lpin1, Cggbp1, Mrpl50, Ago4, Pxmp2, Serinc5, Nsl1, Diaph3, Zdhhc6, Pcbd2, Tusc1, Ppig,
Sclt1, Tmem106b, Zng1, Snord70, Cdca8, Prelid1, Entpd7, Hsf4, BC049715, Exosc5, Mtch1, Setd4, Stmp1, Iba57, Rnh1, Hltf, Tnpo3, Cyp2u1, Atp6ap2, Bap1, Map4, Ube3d, Tube1, Szt2, Platr4,
9130008F23Rik, Abhd1, Pisd-ps2, Zfp524, 2610005L07Rik, Fam117b, Rabl3, Tug1, Snora62, Rbl1, Cse1l, Nnt, Sh3bp5l, Hemk2, Dpcd, Tmem126a, Ndufa12, 4930503L19Rik, Zfp36, Nde1, Vsig10, Mrps27, Gpsm2, Mir301, Zfp709,
Wdr26, Cep72, Agl, Ttc32, Tex9, Ehd4, Ugdh, Smc2os, Bcdin3d, C87436, Mat2b, Pigb, Mid1ip1, Srrd, Lrrc27, Kif16b, Nudt1, Zfp106, Mtif2, Dhfr, Slmap, Cep55, Tmem229b, Btf3, Limk1,
Tmem9b, Lamp1, Map3k6, Resf1, Rdm1, Sgsm2, Unc45a, Esd, Calr3, Cyb561a3, Kdm8, Arhgap35, Smim30, Elp4, Slc39a13, Thoc1, Skap2, Mef2a, Zfand3, Lyset, Lta4h, Ncor1, Bphl, Zfp830, Sugct,
Nme2, Babam2, Ppp5c, Tspyl3, Jade2, 4930549G23Rik, Zfp202, Marchf2, Cetn4, Gm10548, Cct6b, Rpl18a, Grk5, Dnttip1, Aar2, Mad2l2, BC090627, Chchd4, Zfp932, Larp1b, Ddit4, Wdr90, Tbcb, Gm6787, Ube2q2,
Cox11, Miso1, Parg, Lrrfip2, Crebbp, Tmem106c, Spag5, Prepl, Serac1, Palb2, Ppp2r5d, Terf2, Snord68, Akap9, Kif20b, 1700001G17Rik, Ndufs3, Tonsl, Hps4, Rtn4ip1, Smug1, Pgap2, 4933421O10Rik, Dera, Rxylt1,
Phka2, Eif2s3y, Wdtc1, Ets2, Chek1, Rps20, Cdc14a, Dus4l, Trim34a, Rp2, Anapc10, Cog7, Eid3, Rufy1, Zfp667, E4f1, Mrpl37, Echdc1, AU022252, Mfsd6, Hmgn2, Ccz1, Zkscan8, Whr1, Mettl4,
Tbl2, Nnat, Tcea2, Obi1, Ppp1r14b, Lrrk1, Kctd20, Dffb, L3mbtl3, Zbtb44, Prelid3a, Spice1, Tdrd5, Trim23, Phc1, Abcb10, Cnbd2, Fhl4, Mir503hg, Bbof1, Tmem242, Dmxl1, Scaper, 1700065D16Rik, Phf3,
Birc5, Cenpp, Nuak2, Tbk1, Gm527, Clhc1, Arl13b, Snora17, Mri1, Tmem107, Itgb2, Sugp2, Cabin1, 4931440P22Rik, Thoc6, Pibf1, Ddx1, H2-D1, Gm16861, Naif1, Asnsd1, Uqcrh, Yipf2, Zfp329, Alg6,
Gtf3c6, C030037D09Rik, Bbs4, Bad, Atf7, Cnbp, Mppe1, Zbtb8os, Rad51c, Slc29a3, Kras, AI316807, Stkld1, Eif3a, Ube2k, Mir677, Mpc1, Mastl, Zfp426, Ebag9, Zfp661, Dtx3l, Ak4, Spidr, Cpne2,
Phf13, Timm29, Capg, Dapk2, A230020J21Rik, Klhl22, Zfp62, Cyb5r4, Dhrs4, Prorp, Ankrd42, Swt1, Zswim6, Srp72, Esyt2, Fau, Ubfd1, Cenatac, Gtf2h4, Gstm5, Snx13, Gpr137, Ropn1l, Zfp971, Rilpl2,
Eif3i, Rnf6, Klhl6, Zfp292, Ankzf1, Pnpla8, Dedd, Ndfip2, B4galt3, Kbtbd4, Llph, Trpm7, Zranb2, Apool, Nupr2, Fancg, AW209491, Atp5pb, Mrps12, Kdm5a, Lgals1, Ppt1, Abcg4, Tapbp, Cdk5r1,
Cd48, BC055324, Snord38a, Gm10516, F730043M19Rik, Ankle2, Rps15a-ps6, Sqstm1, Got1, Plin3, Rfx3, Atraid, Ndufv3, Anapc5, Slc35d2, Zfp637, Lrrc28, Vmp1, Mrpl11, 5530601H04Rik, Rhoq, Bcs1l, Pigx, Rars2, Gtpbp2,
Tigd3, Rc3h2, Cstb, Man1a2, B130006D01Rik, Bcl10, Mlycd, Ncbp1, Nbeal1, Scmh1, Cfap77, Shcbp1, Zfp850, Hemgn, Fdxacb1, Pdcd11, Mthfd1l, Gypc, Gas5, Snord91a, Zmat5, Topbp1, Ube2t, Tada2a, Golga1,
Rbm8a, Tyw3, Usp11, Zfp59, Prdm2, Nxpe3, Zmat3, Tmco1, Fancl, Stx1a, Cebpd, Rps27a, Mtif3, Myo1c, Homez, Sike1, Psma2, Pex13, Pheta1, Zfp317, Nup88, Armc8, Morc4, Mttp, Igip,
Cenpt, Srsf2, Hirip3, Zdhhc8, Heatr5b, Tcp11l2, Eri2, Mir423, Qsox1, Tent4b, Bbx, Phka1, Fndc5, Nop16, Gtf2f1, Mtln, Dus3l, Adam9, Galnt6, Rbm22, Elp1, 3110021A11Rik, Sars2, Tnfrsf10b, Selenot,
Haus2, Ids, Nsmce2, Prkag2, Zfp777, Uros, Tmem192, Cebpzos, Dctn5, D730005E14Rik, Dusp19, Shld2, Snora78, Nbn, Mir301b, Rybp, 4732416N19Rik, Epb41l2, Zfp68, Hdhd2, Utp15, Prnp, Exosc9, 4831440E17Rik, Aars2,
Hdhd5, Dcps, Ccnt1, Cops7b, Tmem62, Cep44, Rabepk, Ces2g, Neurl2, Ndufaf2, Tmem267, Snx9, Ube2j1, Myh10, Ftx, Dlg4, Cmss1, Ankib1, Timm8b, Fcsk, Cript, Mettl9, Chd2, Tsg101, Dyrk3,
Atp5mk, Cox16, Rad51b, Tor1aip1, Rbbp4, Opn3, 3110040N11Rik, Wdr70, Ndufs1, Bcap29, Actb, Tmc8, Gm10638, Ccdc171, Hsd17b10, Ciz1, Rpap1, Cyb5r3, Taf9, Mns1, Ift80, Rwdd2a, Klhl2, Cdt1, Zfp398,
Fignl1, Znhit3, Dync2i2, Airim, Dctpp1, Msrb1, Lrrc51, Rps6ka4, Zfp235, Asxl1, Usp49, Bmal1, Pygo2, Supt6, Fbxl8, Ighmbp2, Akap11, Wtap, Mir686, Pigc, Cplane1, Zfp689, Brd10, Mbnl2, Tut7,
Sdhd, Mxd1, Vezf1, Tmem203, Parpbp, Ccnq, Manba, Ptms, Supv3l1, 2310034G01Rik, Dcaf13, Tspyl2, 4933406C10Rik, Map3k3, Osgin2, Atxn7l1, Zfp764l1, Sap130, Cpne3, Zfp647, Ubxn8, Clasp1, Pla2g12a, Iars2, Tbc1d23,
Tmem38b, Mrpl32, Dhx30, Zfp385a, Dennd4a, Bub1, Wwp2, Gstp1, Ppp2r1b, Vps25, Zfp768, Septin11, Nvl, Hp1bp3, 2010320M18Rik, Mnmip1, Rcbtb1, Zfp800, Tcf4, E2f4, Pdss1, Usp40, Med8, Rb1cc1, Ppp4r4,
Rfc1, Nagk, Hars2, Ola1, Tram2, Golph3l, Rps27l, Brpf3, Mtmr9, Pip5k1b, Cep19, Plin2, Ndufaf7, Ociad2, Mir345, Rnf17, Erap1, Snapin, Ufl1, Abhd10, Sdhaf4, Ap1s3, Cnot2, Pbld2, Fkbp7,
Higd2a, Bud23, Zfp759, Zfp142, Rbis, Bscl2, Nek7, Dcp1b, Mphosph9, Spag7, Slc25a10, Rabgap1, Git1, Taf13, Sumf1, Aven, Mtmr2, Aldoa, Itpr3, Nit1, Ptpn18, E230016M11Rik, Mtcp1, Tmem131, Trpc1,
H4c16, Snord92, Grtp1, Arhgap4, Shisa5, Ldah, Slc20a2, Ttc17, Pdik1l, Haus5, Hsf2, Mrpl54, Mir219a-1, Eif2s3x, Dnajb14, Zmynd12, A330041J22Rik, Zfp619, Zfp36l2, Slc38a7, Agk, Tmem167b, Ankrd13c, Fam174c, Mrpl49,
Faf2, Baz2a, Ccdc181, H2-Q4, Commd3, Pccb, Ccdc28b, Trappc2b, Gpatch4, Ifi35, Fbxl9, Mrpl57, Fam171a2, Mrps31, Soat2, Abcb4, Lonrf1, Tma7, Rilpl1, Acp2, 4933406I18Rik, Snora21, Gm15417, Mcph1, Plekho1,
Micu2, Camta2, Ccdc66, Htt, Serp1, 6820431F20Rik, Arhgef40, Espl1, Enkd1, Gcc2, Gga3, Cnnm4, Edem3, Tmem42, 1810009A15Rik, Eef1b2, Creld1, Mycbp, Prmt9, Rcan3, Clock, E2f8, Ppp6r3, Ulk2, Prim2,
Zfp260, Zmym4, 2610206C17Rik, Map2k4, Iqce, Pwwp2b, Hemk1, Itpa, Caprin2, Abca7, Prkaa1, Kifc5b, Atp5pf, Mdp1, 2310015A10Rik, 1810034E14Rik, Mettl1, Tnfsf9, Rala, Lin52, Chd8, Natd1, Trmt1l, Snap29, Aup1,
Pla2g4a, Spata17, Klhl20, Stim1, Zfp788, Bod1, Smim8, Zfp1, Rbm18, Lactb2, Tmem230, 4732471J01Rik, Exd1, Nbdy, Nfs1, Ccdc9, Klhl17, H2-L, Trappc13, Acvr2b, Ncapd2, Coq3, Lin9, 5730408K05Rik, Ncoa7,
Rpf2, Golga5, Fermt3, 4930579G24Rik, Pxmp4, Rnf25, Rp9, Mir1306, Ndufb2, Gfer, Gapdh, Glt8d1, Msrb2, Zcchc9, Ndufaf3, Gca, Klhl12, Irgm1, Plekhm2, Vti1a, Cmpk1, Copb1, Sumo3, Ptcd3, Heatr5a,
Prpf38b, Eeig1, Mtx1, Smad3, Lzic, Acsf3, Vps26c, Bloc1s1, Cpq, Moap1, Ptgr2, Dolk, 2610008E11Rik, Sec23b, Osgep, Slc22a21, Per3, Nsa2, Stx12, Tnni3, Cul1, Traf3ip2os1, Mrm2, Ppp4r3b, Nt5dc1,
Slc35d1, Kif3b, Xpo7, Ago3, Ube2v2, Firre, Cog1, Lats2, 9230116N13Rik, Stam2, Snora23, Tceanc, Fmc1, H1f0, 4931440J10Rik, Cd47, Exoc7, Slc17a5, Zfyve19, E130215H24Rik, Rxrb, Nudt14, Sf3b1, Gm13483, Kdm4a,
Smarcd1, Pisd, Fbxw4, C130060C02Rik, Coq4, Snord72, Nipa2, Mageb3, Bloc1s3, Oaz2, Romo1, Dctn6, 2210408I21Rik, Tmem63a, Tvp23b, Rtf1, Sanbr, C330018D20Rik, Gtf2h3, Dusp10, Ehmt1, Gm13363, Sptan1, Homer1, Zfp866,
Tmem223, Pigh, Cep78, Zmym3, Kif14, Kif20a, Socs6, Psma3, Zfp1006, Crip1, Capn2, Zfp428, Cep192, Chmp1b, Lrba, Atp13a3, Slc51a, Crlf2, Sgms1os1, Snord66, Rbks, Slc39a1, Wdfy4, Nup133, Nup37,
Katna1, Elof1, Abhd12, Zfp182, Ppil1, Arhgap33, Ppp6c, Ppfibp1, Slc36a1, Tor2a, Ndufaf1, Rab42, Pfdn6, Mrpl41, Zfp770, Fbxo5, Map4k1, Dennd1c, 2610507I01Rik, Sod1, Ube2d-ps, Ctsl, Fibp, Magohb, Rbm48,
Wdr46, Gsdmd, Eif3m, Nudt16, Slc26a2, Selenoh, Pnpt1, Prdm4, Mtg2, Psmg4, Arl6ip6, Gtf2h5, Shcbp1l, 5730420D15Rik, Slc35f5, Zfp940, Tmem50a, Dennd1b, Ap3s2, Gtf3c3, Sec11c, Coprs, Ccdc86, Rbfox2, Stk35os1,
Msl3, Tmem170b, Cog5, Cdca3, Gemin8, Tagap1, Tbc1d10c, Ppp3ca, Clic1, Cdk10, Ywhaq, Lyrm2, Slc25a43, Yaf2, Rbm3os, Ergic2, Mtrex, Elac1, Gna15, Fgf15, Dscc1, Gm1976, Ptov1, Dpagt1, Esf1,
Yju2, Hars1, Commd6, Gm6034, Septin5, Slc22a5, Cdip1, Pimreg, Qser1, Gm2518, Mccc1os, Cep128, Dhrs13, 4933430I17Rik, Pik3r3, Ncapg, Zfp354c, Ccdc102a, Rb1, Bcl7b, Aqp9, Rad9a, Hspd1, Fam3a, Tmem240,
Eif4e, Mrpl39, Zfp319, Card19, Gm6654, F420014N23Rik, Zfp580, Cep170, Higd1a, Pole, Itga5, Wrn, Prim1, Ormdl1, Dhx34, Suz12, Adpgk, Mitf, Zfp280c, Mir1956, Mms22l, Megf8, Katnip, Zc3hav1l, Ints1,
Mrps14, Rbm19, Zbtb1, Taf6, Kifc1, Notch2, Nif3l1, Map3k4, Parp2, Isoc2a, Gabarapl2, Dph6, Gstz1, Acsl4, Tgfbrap1, Pigq, Fam204a, Tmem237, Tbc1d5, Apbb3, Marchf8, Pdss2, Map3k15, Ythdc2, Gosr2,
Mir706, Crebrf, Tm9sf3, B930059L03Rik, G6pdx, Adissp, Abi2, Zfp382, Slc25a38, Cfap68, Ino80e, Yod1, Smarcb1, Ppm1m, S100pbp, Focad, Tnrc6b, Retsat, Drc8, Pik3r2, Psmd5, Aimp1, 4930555B11Rik, D8Ertd738e, Ppp4r1l-ps,
Arhgap17, Zc3h10, Trappc2, Ttc33, Mcm8, Dock10, Erg28, Exoc4, BC031181, Fuca2, Narf, Stx17, Pex11a, Abcf1, Atn1, Zfp696, Rhobtb2, Eef1akmt2, Ddhd2, Fyco1, Slc25a45, Tmem209, Ap4s1, Abhd5, Zfp963,
Dock7, Bmp1, Ugcg, Sp3, Mrpl3, Jpx, Slx4ip, Bnip1, Dhx8, Slc25a25, Cnot7, Prxl2a, Thumpd3, 4930478L05Rik, Foxp4, Vamp1, Nol8, Pot1b, Nup205, Fbxl19, Lss, Ece2, Nudt22, Cyb5d2, Snord1b,
Pycr3, C8g, Herc2, Kctd7, Mir1931, Tmem234, Cnot9, St13, Epm2a, Cops5, Sf3b2, Nqo2, Ugp2, 1110059G10Rik, Taf12, U2af1l4, Mrpl35, 4930520O04Rik, Arhgap9, Zcchc3, Armc5, H2-K1, Ccdc15, D630045J12Rik, Hnrnpk,
Stau2, Cdk2ap1, Rnf138, Cops7a, Nfkbia, Csrp1, Fahd1, Snord35b, Kif18b, Ggnbp1, Morn2, BC052040, BC026590, Tmem109, Klhl8, Cebpz, Cd37, Zscan25, Snhg15, Rnf123, Mex3b, Zfp560, Scarna2, Rock1, Aff1,
Oip5, Bccip, Zmat1, Vma21, Zfp213, Msh3, Tmem184c, Snord73b, Ppil3, Adh5, Camk2g, Pabir2, Nkiras2, Aatf, Rhag, Nek4, Zscan12, Rad52, Mis18a, Dhcr7, Slx1b, Mapk14, Cirsr, Abhd15, Med20,
Eogt, Btbd19, AW554918, Rbm34, Kat6b, Rfx7, Mirlet7g, Jmy, Rell1, Nme6, Mt2, Vti1b, Ralgps2, Arfip1, Vps41, Wdr74, Mir505, Mms19, Scfd1, Hmox2, Dram2, Spmip4, Gart, Kif15, Flywch1,
Myo9a, Ehmt2, Zc3h6, Gm2061, Lsm5, Smim18, Klhdc10, Meis1, Tmem120b, Stard6, Mfap3, Tmem179b, Mtmr10, Mir3068, Kif3a, Zfp120, Reck, Nmral1, Dap, Nckap1l, Exoc2, AW146154, Espn, Mir16-2, 2810002D19Rik,
Smc2, Aasdh, Snora16a, Ppil4, Zfp763, Stk3, Pi4ka, Parp4, Stard7, Ermp1, Utp18, Ezr, Depdc7, Chd1l, Ift88, Ska1, Tm9sf1, Lrmda, Ptp4a1, Relb, Fam114a2, Sdf2, Ccnyl1, Trmt2a, 1700096K18Rik,
Hgsnat, Mapda, Pnkp, Qki, Ptcd2, Ndufa2, Fgf11, Tbc1d15, Coq10b, Nabp1, 4930465K10Rik, Snord42a, Ranbp1, Golm1, Daxx, Scarna17, Acot6, Rhd, Lsm10, Zfand1, Yipf6, Cklf, Gbe1, Spr, Irf3,
Adgrv1, Psmd10, Gfm2, Wdr41, Ndc80, Tpgs2, Abcd3, Ache, 9530027J09Rik, Psmb2, Zfp90, Tet2, Nemf, Zfp873, Snord96a, Chp1, Slc9a9, B4galt7, Tnks2, Ctnna3, Yy1, Ubxn6, Cct5, Nr4a2, Rab24,
Brd8, Rps6kc1, Lnpep, Phip, Snupn, Noc4l, Sra1, Snx4, Acot2, 2810408M09RIK, Hyls1, Mrps9, Tgfa, Cdk5, Wdr93, Kars1, Ccdc77, Btbd8, Tradd, Hspb6, Fhip2b, Mmaa, Zfp933, Map3k20, Hacl2,
Sapcd1, Mrpl51, Rere, Ankrd26, Lnpk, Nusap1, Rrp8, Cox20, Dnlz, Zfp322a, Psma5, 2310040G24Rik, Prpf3, St3gal1, Erlin2, Copa, Nabp2, Cdkl3, Vps37a, Phlda1, Slc22a15, Gins2, Adprh, Dph5, Wdr45, Zfp91,
1300002E11Rik, Atg4a, Zfp523, Slc25a16, Dna2, Dmac1, Nsrp1, Slc30a9, Hipk2, Efcab7, Synrg, Poln, Psmg2, Mrtfb, Ciao2b, Invs, Fmnl1, Zscan22, Mllt6, 9330020H09Rik, Hes6, Nprl2, Ndor1, Nfat5, Wdr13,
Wdr11, Rbm25, Asb13, Rpl10, Ramac, Ccne2, Slc43a2, Mir15b, Snx11, Hgs, Slc35a5, Lztr1, Mpv17, Mybl1, Slf1, Erp44, Pole4, Cope, Trappc8, Smim14, Pif1, Carm1, Dxo, Osgepl1, Scp2,
Arfgef1, Atp6v1h, 4930453N24Rik, Bpnt1, Smg7, Ikbkb, Nmnat1, Pkd1l3, Malat1, Tmx4, Zfp609, Zfp316, Fxn, Rab11b, Orc3, Usp45, Kctd4, Pcnp, Ankle1, Serf1, D5Ertd579e, Mapkbp1, Prkag1, Gm20324, Nup188,
Eif2a, Mpst, Micu3, Papss2, Fam220a, Gosr1, Zfpl1, Sppl2a, Ift52, Dtwd1, 2500004C02Rik, Psmd4, Prokr1, Scand1, Gatb, Zfp110, Chac2, Ift25, Zpbp, Cep20, Med16, BC002163, Mir1894, Psme1, 5031425E22Rik,
Kdm5d, Tmem238, Lrrc57, Usp21, Zer1, Ubl7, Gsto1, Pde3b, Pik3c2a, Rnpc3, Rnf20, Cyp20a1, Samd1, Zfp3, 6330549D23Rik, Sort1, 3830408C21Rik, Aurka, 1110019D14Rik, Bcl2l2, Mrpl23, Zfp617, Hcfc1r1, Fancc, Cept1,
Haghl, Yme1l1, Gabpb1, Tcp11l1, Guk1, Snord2, Pcgf1, Dctn1, Ezh1, Acyp2, E130308A19Rik, Gpatch3, AF357399, 3110070M22Rik, Bbs12, Hint2, Ddx59, 1600023N17Rik, Pkdrej, Shoc2, Pex2, Otud7b, Jak3, Sema4b, Mrpl21,
Oxsm, Sft2d1, Mrpl1, Plaa, Atpsckmt, Siral2, Erc1, Kat8, Ndst2, Cops8, Rnpep, Rbmxl1, Fnip1, Arl16, Cox7c, Gxylt1, Zzef1, Dnaja4, Caprin1, Gmppa, Cgrrf1, Intu, Blcap, Arfrp1, Antkmt,
Lysmd3, Xrcc4, Wdfy3, Rad50, Psmb5, Cenpm, Eef1akmt1, Klf11, Trmt10a, Slc39a7, Hoxd8, Cep43, Cetn3, G6pc3, Itfg1, D330041H03Rik, Vopp1, Wiz, Lsm6, Casd1, Mbip, Ythdf3, Traf5, Rabgap1l, Brcc3,
Polr2i, Smad5, Mir144, Gpatch2, Ddb1, Rps6kb2, Plcb3, Ccdc186, Atg3, Fam168b, Xrcc5, Mrps21, Stk40, Lgalsl, Dzip3, Polg2, Rab18, Pnrc2, Lrrc58, Crtap, Mmab, Atr, 4930509E16Rik, Zc3hc1, Cox5b, Ost4,
Myl12a, Letm2, Aqp11, Cops3, Cd164, Ascc1, Supt3, Abcd4, Mkks, 4930429B21Rik, Adam15, Zc3h3, Scaf1, 4933431G14Rik, Stk11ip, Cdkn2a, Cdk5rap1, A930005H10Rik, BC051142, Mrpl48, Trim41, Vps8, Ipp, Psmd13, A630089N07Rik,
1600020E01Rik, Hoxc6, Apmap, Pigbos1, Dtwd2, Wdr83, Zc3h8, Sfr1, H2-T23, Cdkal1, Nr2c1, Ddx19a, Icam1, Tubg1, Mettl15, Crtc1, Mrps16, Ndufaf5, Gnpda1, Ppp1r12a, Numbl, Polr2j, 4931414P19Rik, Mrpl15, Ddx50,
Zfp395, Leprotl1, Ndufs2, Ofd1, Stx7, Cmtr2, Sgk3, Zscan29, Fbxw11, Rfc4, Eapp, Cdca5, Tmem147, Mir5136, Dcaf7, Mapk3, Snrnp25, Dcaf6, Rcan1, Stxbp4, Dusp14, E130102H24Rik, Tmem186, BB557941, Cbl,
Nsun6, Gstcd, Nemp2, Fbxl12os, Ccnd3, Cwf19l2, Mfsd2a, Phkb, Pja2, 1700056E22Rik, Mgat2, Maip1, Cep104, Vdac1, Anapc13, Hivep1, Cops2, Amfr, Dis3l2, Osbpl1a, Zdhhc21, Rel, Pon2, Kiz, Gprasp3,
Ctnnbip1, Ranbp2, Xrn1, Zranb1, Mmp14, Ifngr2, Mirlet7d, Stx18, Polr1b, Enox2, Ckap2, D130020L05Rik, Tnrc6c, Rad54l, Gk, Lars1, 4930506C21Rik, Calu, Fez2, Hagh, Wdr53, Snx6, Mtbp, Isy1, Bola1,
Parp11, Ehbp1, Yars1, Pigv, Apbb1ip, Als2, Irak1bp1, Sh3rf1, Chrac1, Cdk8, Mir1967, Gba1, Ccdc57, Fam216a, Aplf, Lrrc8b, Naa38, Fanci, Mgrn1, Chchd5, Gdpd1, C1galt1, Fbxo25, Frmd8, Tubb2a,
Dennd6b, Polh, Dhdds, Cit, A230056P14Rik, Dyrk1b, Kmt2e, 2900076A07Rik, Cdnf, Eid1, Hadhb, D3Ertd751e, Zfta, Lims1, Eid2b, Slc44a1, Cd2ap, Mir5098, Gm16576, Pms1, Snrpb2, Gtpbp8, Macrod1, Slc12a6, AU041133, Glcci1,
Frs3, Ankra2, Scrn3, Nuf2, Ppp4c, Noc3l, Ctnna1, Spag4, Tmem161a, Swsap1, Ercc6l2, Slc71a2, Efemp2, Zfand4, Atg9a, Zfp407, Commd1, Spats2, Nipbl, Evi5l, Washc2, Tstd2, Zfp729a, Spsb2, Ppib,
Cbr4, Zscan21, Ttc28, Lsm2, Snx14, Ctsb, Ndufs5, Aftph, Rexo5, Apip, Muc13, Slc35a2, Rad51, Haus3, Apex1, Zrsr2, Sart1, Ncoa1, Snora31, Cast, Atp6v0a1, Ccdc62, Rflnb, Fastk, Zfr2,
Pheta2, Sdhaf3, Zfp672, Elmod3, Prmt7, Fbxl15, Niban1, Zfp821, Mtor, Chkb, Zfr, Ttc27, Brca2, Cep57l1, Fam89b, Lig4, Sbno1, Dnajc16, Rdh11, Xtbd1, D16Ertd472e, Dnaaf10
